Disease: frontotemporal dementia and/or amyotrophic lateral sclerosis 4
Species: Homo sapiens
Database: GenCC gene-disease validity submissions
Identifier: MONDO:0014641

Genes (1):
- TBK1 (TANK binding kinase 1): definitive (autosomal dominant, ClinGen) PMID:22921120 PMID:25613900; strong (autosomal dominant, Genomics England PanelApp); strong (autosomal dominant, Labcorp Genetics (formerly Invitae)) PMID:25700176 PMID:25803835
